Gene set: PMC7924267-media-7.xlsx-WTA Syto13 Alveolar down-Unnamed 0
Species: Homo sapiens
Database: Enrichr library Rummagene signatures
Study: PMC7924267
Set type: gene sets mined from supplementary tables of open-access papers
Resource: https://rummagene.com/

Labelled down (227):
AASS, ABCC9, ADAMTS1, ADAMTS8, ADAMTSL3, ADARB1, ADGRD1, AGFG2, AGTPBP1, ALDH1A1, AMY1A, AMY1B, AMY1C, AMY2A, AMY2B, ANGPT1, ANKS1A, ANO1, AOC3, AQP4, ARB2A, ARHGAP29, ARHGAP9, ARHGEF12, ARHGEF15,
ARHGEF6, ARMCX3, ATG16L2, ATP8B1, BCL2A1, BCL6B, BMPER, BTBD9, BTG2, BZW1, C4BPA, CA3, CACNA1D, CCDC68, CCL11, CCL13, CCL15, CCL23, CCL8, CCN5, CD302, CD33, CD52, CD83, CES1,
CES1P1, CHD7, CHPT1, CLEC1A, CNTNAP3, CNTNAP3B, CNTNAP3C, COL6A6, CPA3, CPEB1, CREB3L2, CRIM1, CYP3A5, CYP4B1, CYYR1, DIPK2B, DIS3, DKK3, DLC1, DLL4, DNAJB4, DNASE1L3, DOC2B, DOCK4, DONSON,
DST, DSTN, EDIL3, EEF2K, EHD4, EIF4EBP2, EPAS1, EZR, F11R, FABP4, FBLN5, FGD5, FGFR4, FHL5, FHOD1, GAB1, GADD45A, GADD45G, GDF10, GNL1, GOLIM4, GPIHBP1, GPM6B, GPR146, H2AZ2,
HDAC1, HIP1, HIPK3, HIVEP1, HSPA2, HSPB6, IER5, IGSF10, INMT, INPP4B, IPO5, ITGA1, ITGA10, ITGA6, ITM2A, JAML, JMJD1C, KAZN, KDR, KIF5B, KMT2E, LIMCH1, LPL, LTBP4, LY9,
LYVE1, MACF1, MAMDC2, MAMLD1, MAP3K11, MCEMP1, MCTP1, MCTP2, MEIS2, MFHAS1, MMRN1, MMRN2, MYCT1, MYH10, MYH11, MYLIP, NDRG2, NIBAN1, NKD1, NPR1, NSMCE1, OSBPL10, PALLD, PAPSS2, PBX1,
PCDH12, PDE5A, PEAR1, PEBP1, PGM2, PIK3R1, PKP4, PLEKHO2, PPL, PPM1F, PRDX6, PRELP, PREX2, PTGS2, RALGDS, RAPH1, RASSF2, RASSF3, RGCC, RGS2, RGS5, RHOJ, RND1, ROBO4, ROCK1,
RPL22, RRAD, SCN7A, SELL, SEMA6A, SEMA6B, SEMA7A, SH3D19, SIGLEC6, SLIT2, SLIT3, SOCS2, SORL1, SPRED2, SRA1, SRPX, STC1, STON1, STON1-GTF2A1L, SUN1, SVEP1, SVIL, SYNM, TAOK2, TCAIM,
TGFBR3, TIPE1, TJP1, TLE5, TMOD1, TNFRSF10A, TNFRSF10B, TNFRSF10C, TNFRSF10D, TNXA, TNXB, TOMM7, TPSAB1, TPSB2, TRIB1, TRIM17, TRPC6, TSPAN15, TSPAN7, USP53, VAMP3, VEGFD, VWA5A, WIF1, ZBTB11,
ZXDA, ZXDB
